GSK3B (glycogen synthase kinase 3 beta)
Homo sapiens, PTMsigDB

Category: kinase substrate sites from in vitro kinase-to-phosphosite screens

Substrates and sites (69):
- ACLY (ATP citrate lyase): S481
- ADAR (adenosine deaminase RNA specific): S304; T308
- ADD1 (adducin 1): S427; S431
- AHNAK (AHNAK nucleoprotein): S93
- ALDOA (aldolase, fructose-bisphosphate A): T49
- ARHGDIA (Rho GDP dissociation inhibitor alpha): T160
- ARHGEF11 (Rho guanine nucleotide exchange factor 11): S1498
- CCDC6 (coiled-coil domain containing 6): S240
- CDC5L (cell division cycle 5 like): T385
- CHERP (calcium homeostasis endoplasmic reticulum protein): S815
- CLNS1A (chloride nucleotide-sensitive channel 1A): T223
- CNOT2 (CCR4-NOT transcription complex subunit 2): S242; T246
- CPNE3 (copine 3): S240; S243
- CTPS1 (CTP synthase 1): S574
- DBN1 (drebrin 1): T331
- DYNC1H1 (dynein cytoplasmic 1 heavy chain 1): S3917
- EEF1B2 (eukaryotic translation elongation factor 1 beta 2): S106
- EEF1D (eukaryotic translation elongation factor 1 delta): S71
- EIF4G3 (eukaryotic translation initiation factor 4 gamma 3): S1129
- ENO1 (enolase 1): S263
- FASN (fatty acid synthase): S2198; T2204
- GOLGA4 (golgin A4): T2169
- GSK3A (glycogen synthase kinase 3 alpha): S282
- GSK3B (glycogen synthase kinase 3 beta): T390
- HNRNPA2B1 (heterogeneous nuclear ribonucleoprotein A2/B1): S198
- HNRNPD (heterogeneous nuclear ribonucleoprotein D): T193
- HSF1 (heat shock transcription factor 1): T357
- HSPA4 (heat shock protein family A (Hsp70) member 4): T538
- HSPBP1 (HSPA (Hsp70) binding protein 1): S250
- KIFBP (kinesin family binding protein): S178
- KTI12 (KTI12 chromatin associated homolog): S184
- MCM3 (minichromosome maintenance complex component 3): T722
- MKI67 (marker of proliferation Ki-67): S2105
- MSN (moesin): S468; T465; T469
- MTRR (5-methyltetrahydrofolate-homocysteine methyltransferase reductase): S171
- NASP (nuclear autoantigenic sperm protein): T326
- NEK9 (NIMA related kinase 9): S29
- NFKB1 (nuclear factor kappa B subunit 1): S723; S727
- NQO1 (NAD(P)H quinone dehydrogenase 1): S82
- NUP93 (nucleoporin 93): S430
- OSBP (oxysterol binding protein): T332
- P4HTM (prolyl 4-hydroxylase, transmembrane): S485
- PAICS (phosphoribosylaminoimidazole carboxylase and phosphoribosylaminoimidazolesuccinocarboxamide synthase): S27
- PLIN3 (perilipin 3): S163
- PPFIA1 (PPFI scaffold protein A1): S666
- PRKCSH (PRKCSH beta subunit of glucosidase II): S343; S349
- PSMC5 (proteasome 26S subunit, ATPase 5): T101
- PWP1 (PWP1 homolog, endonuclein): S57
- Q9H3K6: T76
- ROCK2 (Rho associated coiled-coil containing protein kinase 2): S425; T249; T253
- RPS20 (ribosomal protein S20): T6
- RPS3 (ribosomal protein S3): T221
- RPSA (ribosomal protein SA): S75
- SEC31A (SEC31 homolog A, COPII component): S188
- SF3B1 (splicing factor 3b subunit 1): T223; T227
- SGTA (small glutamine rich tetratricopeptide repeat co-chaperone alpha): T81
- SND1 (staphylococcal nuclease and tudor domain containing 1): T240
- SUGT1 (SGT1 assembly cochaperone of MIS12 kinetochore complex): S249
- TPI1 (triosephosphate isomerase 1): S80; T76
- TRAP1 (TNF receptor associated protein 1): S515
- TRIM28 (tripartite motif containing 28): S752; S757
- TRMT10C (tRNA methyltransferase 10C, mitochondrial RNase P subunit): T55
- UBA1 (ubiquitin like modifier activating enzyme 1): S776; S780
- UBR4 (ubiquitin protein ligase E3 component n-recognin 4): S178; T2726
- UGDH (UDP-glucose 6-dehydrogenase): T88
- USP47 (ubiquitin specific peptidase 47): S822
- VASP (vasodilator stimulated phosphoprotein): T335
- XRN2 (5'-3' exoribonuclease 2): T357; T363
- YAP1 (Yes1 associated transcriptional regulator): T114; T119
